# CCND1

Organism: Homo sapiens
Source: Enrichr library Transcription Factor PPIs
Set type: proteins that physically interact with the named protein or belong to its complex

Genes (108):
INSM1 ITLN1 RBL2 MYBL2 RABEP1 PRKACA UBA1 CDKN2D NCOA1 MCM6 PRMT5 NPDC1 FOS GSK3A POLR1B PPP1CB RFC1 SKP1 MAPK9 FBXW8 CDKN1B FBXO31 UBE2D1 HSPA8 MAPK1
EXOC3 RBX1 ARID4A PPP1CC NEUROD1 ETS1 APC CTNNB1 RGL2 CDKN2A HERC5 AR FBXO5 ESR1 CKS1B CCNDBP1 RBL1 PURA CDKN1C HDAC2 TAF1 ORC4 BTRC CARD11 UHRF2
DMTF1 THRB CDK2 CDK4 CUL1 PSMA6 NCOA3 ELAVL1 ITGB1 JUP CUL3 DYRK1B MCM3 RASSF1 ELK1 TSC2 GSK3B EGFR MCM10 THRA CDKN1A JUN CDK1 BRCA1 RALB
HDAC3 CDK6 MCM7 RPS6KA3 CALM3 MAPK11 PCNA LEF1 SP1 FBXO4 ATF2 UBC RUNX1 HDAC1 STAT3 USP2 WDR77 RB1 MYC OAZ1 KAT2B CALM1 RALA XPO1 RALBP1
AKAP8 EP300 CUL7 CRYAB IFI27 MCM2 LPL UBTF
